K48-linked deubiquitinase activity
Arabidopsis thaliana, Gene Ontology annotations

Hydrolysis of a ubiquitin unit from a ubiquitinated protein linked via the Lys48 residue of ubiquitin.

Identifier: GO:1990380
Synonyms: K48-specific deubiquitinase activity; K48-specific deubiquitinating activity; Lys48-specific deubiquitinase activity
Parent terms: is a deubiquitinase activity
Aspect: molecular function
Evidence codes: IBA biological aspect of ancestor; IDA direct assay; IEA electronic annotation

Genes annotated directly (4):
- AT1G28120 (ubiquitin thioesterase otubain-like protein): enables, IDA PMID:31491807
- AT4G11860 (FAM63A-like protein (DUF544)): enables, IEA
- AT4G22960 (FAM63A-like protein (DUF544)): enables, IEA; IBA
- AT1G43690 (ubiquitin interaction motif-containing protein): enables, IEA
